# WRKY28 binding targets (part 2 of 2)

Organism: Arabidopsis thaliana
Source: Plant Cistrome DAP-seq (O'Malley et al. 2016)
Assay: DAP-seq on native, methylated leaf genomic DNA
Peaks: 13501
Target rule: peak summit from 1,000 bp upstream to 200 bp downstream of the gene start

Genes with a peak near their start, continued:
AT4G16710, AT4G16835, AT4G16840, AT4G16960, AT4G17098, AT4G17150, AT4G17215, AT4G17250, AT4G17280, AT4G17453, AT4G17480, AT4G17486, AT4G17590, AT4G17610, AT4G17612, AT4G17660, AT4G17690, AT4G17700, AT4G17720, AT4G17765, AT4G17910, AT4G17940, AT4G17998, AT4G18000, AT4G18110,
AT4G18150, AT4G18205, AT4G18280, AT4G18425, AT4G18540, AT4G18840, AT4G18900, AT4G18930, AT4G18950, AT4G19220, AT4G19250, AT4G19460, AT4G19520, AT4G19630, AT4G19645, AT4G19900, AT4G19970, AT4G20000, AT4G20030, AT4G20100, AT4G20200, AT4G20430, AT4G20460, AT4G20470, AT4G20770,
AT4G20920, AT4G20930, AT4G21213, AT4G21240, AT4G21450, AT4G21500, AT4G21570, AT4G21705, AT4G21720, AT4G21903, AT4G21920, AT4G22030, AT4G22280, AT4G22285, AT4G22305, AT4G22310, AT4G22470, AT4G22620, AT4G22635, AT4G22640, AT4G22650, AT4G22660, AT4G22666, AT4G22760, AT4G22840,
AT4G22850, AT4G22870, AT4G22960, AT4G23090, AT4G23271, AT4G23330, AT4G23440, AT4G23460, AT4G23490, AT4G23520, AT4G23610, AT4G23720, AT4G23860, AT4G23960, AT4G23970, AT4G24070, AT4G24130, AT4G24160, AT4G24175, AT4G24231, AT4G24290, AT4G24300, AT4G24310, AT4G24420, AT4G24550,
AT4G24565, AT4G24630, AT4G24710, AT4G24730, AT4G24840, AT4G24970, AT4G24973, AT4G25020, AT4G25030, AT4G25225, AT4G25290, AT4G25330, AT4G25370, AT4G25390, AT4G25670, AT4G25672, AT4G25690, AT4G25692, AT4G25870, AT4G25890, AT4G25900, AT4G26290, AT4G26370, AT4G26375, AT4G26380,
AT4G26480, AT4G26550, AT4G26910, AT4G26940, AT4G27050, AT4G27120, AT4G27280, AT4G27300, AT4G27640, AT4G27657, AT4G27660, AT4G27810, AT4G27840, AT4G27850, AT4G27870, AT4G28150, AT4G28160, AT4G28330, AT4G28340, AT4G28350, AT4G28380, AT4G28420, AT4G28450, AT4G28460, AT4G28703,
AT4G28706, AT4G28840, AT4G29050, AT4G29090, AT4G29260, AT4G29450, AT4G29735, AT4G29780, AT4G29950, AT4G30020, AT4G30040, AT4G30150, AT4G30230, AT4G30310, AT4G30370, AT4G30380, AT4G30600, AT4G30640, AT4G30662, AT4G30940, AT4G31000, AT4G31130, AT4G31136, AT4G31280, AT4G31460,
AT4G31615, AT4G31650, AT4G31760, AT4G31810, AT4G31875, AT4G31930, AT4G31960, AT4G31985, AT4G32000, AT4G32100, AT4G32105, AT4G32360, AT4G32390, AT4G32460, AT4G32630, AT4G32700, AT4G32924, AT4G32960, AT4G32970, AT4G33060, AT4G33100, AT4G33130, AT4G33140, AT4G33160, AT4G33620,
AT4G33760, AT4G33830, AT4G33910, AT4G33985, AT4G34090, AT4G34150, AT4G34170, AT4G34180, AT4G34270, AT4G34280, AT4G34290, AT4G34300, AT4G34380, AT4G34420, AT4G34450, AT4G34480, AT4G34550, AT4G34880, AT4G34930, AT4G34960, AT4G35070, AT4G35165, AT4G35170, AT4G35380, AT4G35660,
AT4G35670, AT4G35720, AT4G35733, AT4G35840, AT4G35985, AT4G36080, AT4G36140, AT4G36150, AT4G36197, AT4G36210, AT4G36230, AT4G36270, AT4G36390, AT4G36430, AT4G36500, AT4G36610, AT4G36660, AT4G36945, AT4G36960, AT4G36970, AT4G36988, AT4G37030, AT4G37100, AT4G37180, AT4G37230,
AT4G37550, AT4G37685, AT4G37700, AT4G37710, AT4G37900, AT4G37950, AT4G38030, AT4G38040, AT4G38215, AT4G38350, AT4G38480, AT4G38520, AT4G38545, AT4G38550, AT4G38552, AT4G38560, AT4G38780, AT4G38781, AT4G38790, AT4G38820, AT4G38840, AT4G38900, AT4G39020, AT4G39050, AT4G39170,
AT4G39230, AT4G39235, AT4G39270, AT4G39360, AT4G39560, AT4G39580, AT4G39630, AT4G39820, AT4G39830, AT4G39838, AT4G39900, AT4G39930, AT4G40000, AT4G40020, AT5G01110, AT5G01120, AT5G01130, AT5G01365, AT5G01460, AT5G01570, AT5G01660, AT5G01670, AT5G01732, AT5G01750, AT5G02050,
AT5G02180, AT5G02330, AT5G02550, AT5G02615, AT5G02670, AT5G02680, AT5G02890, AT5G02920, AT5G02960, AT5G02970, AT5G03010, AT5G03020, AT5G03140, AT5G03320, AT5G03370, AT5G03380, AT5G03390, AT5G03580, AT5G03590, AT5G03610, AT5G03710, AT5G03880, AT5G04000, AT5G04020, AT5G04045,
AT5G04160, AT5G04170, AT5G04267, AT5G04310, AT5G04320, AT5G04347, AT5G04730, AT5G04760, AT5G04780, AT5G04970, AT5G05010, AT5G05040, AT5G05050, AT5G05060, AT5G05090, AT5G05190, AT5G05330, AT5G05400, AT5G05430, AT5G05710, AT5G05965, AT5G05990, AT5G06125, AT5G06360, AT5G06370,
AT5G06380, AT5G06450, AT5G06480, AT5G06540, AT5G06610, AT5G06660, AT5G06740, AT5G06930, AT5G06940, AT5G06970, AT5G06980, AT5G06990, AT5G07135, AT5G07150, AT5G07322, AT5G07330, AT5G07650, AT5G07770, AT5G07820, AT5G08310, AT5G08350, AT5G08430, AT5G08510, AT5G08520, AT5G08630,
AT5G09290, AT5G09630, AT5G09655, AT5G09710, AT5G09711, AT5G09800, AT5G09876, AT5G09976, AT5G10040, AT5G10070, AT5G10110, AT5G10120, AT5G10130, AT5G10278, AT5G10340, AT5G10400, AT5G10410, AT5G10460, AT5G10530, AT5G10540, AT5G10560, AT5G10605, AT5G10690, AT5G10695, AT5G10820,
AT5G10830, AT5G10890, AT5G11027, AT5G11090, AT5G11140, AT5G11220, AT5G11250, AT5G11290, AT5G11325, AT5G11340, AT5G11360, AT5G11370, AT5G11720, AT5G11900, AT5G11940, AT5G11970, AT5G12110, AT5G12120, AT5G12300, AT5G12410, AT5G12420, AT5G12450, AT5G12890, AT5G12930, AT5G13070,
AT5G13360, AT5G13400, AT5G13500, AT5G13620, AT5G13890, AT5G13950, AT5G14080, AT5G14210, AT5G14260, AT5G14290, AT5G14410, AT5G14460, AT5G14510, AT5G14602, AT5G14700, AT5G14710, AT5G14730, AT5G14850, AT5G14860, AT5G14980, AT5G15000, AT5G15030, AT5G15050, AT5G15140, AT5G15260,
AT5G15265, AT5G15610, AT5G15740, AT5G15870, AT5G15880, AT5G16070, AT5G16110, AT5G16140, AT5G16170, AT5G16210, AT5G16375, AT5G16700, AT5G16870, AT5G16880, AT5G16940, AT5G17100, AT5G17110, AT5G17680, AT5G17760, AT5G17910, AT5G18150, AT5G18180, AT5G18210, AT5G18360, AT5G18370,
AT5G18500, AT5G18590, AT5G18730, AT5G19070, AT5G19120, AT5G19172, AT5G19230, AT5G19240, AT5G19290, AT5G19300, AT5G19340, AT5G19390, AT5G19630, AT5G19670, AT5G19700, AT5G19710, AT5G19840, AT5G19860, AT5G19970, AT5G20030, AT5G20050, AT5G20060, AT5G20181, AT5G20736, AT5G20940,
AT5G20950, AT5G21070, AT5G21090, AT5G22180, AT5G22270, AT5G22450, AT5G22480, AT5G22530, AT5G22540, AT5G22545, AT5G22680, AT5G22690, AT5G22780, AT5G22788, AT5G22850, AT5G22860, AT5G22890, AT5G22920, AT5G22930, AT5G23340, AT5G23350, AT5G23510, AT5G23520, AT5G23610, AT5G23900,
AT5G23903, AT5G23970, AT5G23989, AT5G24040, AT5G24200, AT5G24220, AT5G24230, AT5G24240, AT5G24250, AT5G24316, AT5G24610, AT5G24760, AT5G24940, AT5G25040, AT5G25050, AT5G25080, AT5G25102, AT5G25170, AT5G25260, AT5G25270, AT5G25320, AT5G25420, AT5G25422, AT5G25440, AT5G25450,
AT5G25470, AT5G25770, AT5G25820, AT5G25860, AT5G25920, AT5G25930, AT5G26050, AT5G26100, AT5G26180, AT5G26630, AT5G26760, AT5G26830, AT5G27238, AT5G27440, AT5G27490, AT5G27495, AT5G27760, AT5G28000, AT5G28090, AT5G28295, AT5G28320, AT5G28630, AT5G28690, AT5G28823, AT5G28830,
AT5G32450, AT5G35100, AT5G35200, AT5G35380, AT5G35470, AT5G35560, AT5G35580, AT5G35930, AT5G35960, AT5G36925, AT5G36930, AT5G36980, AT5G37010, AT5G37030, AT5G37040, AT5G37150, AT5G37160, AT5G37200, AT5G37210, AT5G37230, AT5G37240, AT5G37250, AT5G37450, AT5G37474, AT5G37480,
AT5G37485, AT5G37490, AT5G37540, AT5G37730, AT5G37740, AT5G37840, AT5G38010, AT5G38020, AT5G38195, AT5G38210, AT5G38212, AT5G38250, AT5G38270, AT5G38310, AT5G38320, AT5G38370, AT5G38510, AT5G38520, AT5G38600, AT5G38670, AT5G38840, AT5G38890, AT5G38900, AT5G38905, AT5G38950,
AT5G38990, AT5G39010, AT5G39020, AT5G39090, AT5G39200, AT5G39350, AT5G39365, AT5G39370, AT5G39390, AT5G39450, AT5G39490, AT5G39580, AT5G39581, AT5G39630, AT5G39770, AT5G39785, AT5G39865, AT5G39870, AT5G39880, AT5G39920, AT5G39990, AT5G40348, AT5G40410, AT5G40460, AT5G40540,
AT5G40590, AT5G40595, AT5G40680, AT5G40690, AT5G40960, AT5G40970, AT5G40980, AT5G40981, AT5G41100, AT5G41140, AT5G41170, AT5G41250, AT5G41280, AT5G41290, AT5G41300, AT5G41401, AT5G41650, AT5G41660, AT5G41670, AT5G41675, AT5G41680, AT5G41720, AT5G41740, AT5G41750, AT5G41800,
AT5G41920, AT5G42010, AT5G42190, AT5G42330, AT5G42420, AT5G42440, AT5G42640, AT5G42700, AT5G42830, AT5G42905, AT5G43180, AT5G43401, AT5G43440, AT5G43450, AT5G43455, AT5G43460, AT5G43520, AT5G43755, AT5G43960, AT5G44005, AT5G44010, AT5G44065, AT5G44090, AT5G44290, AT5G44320,
AT5G44330, AT5G44375, AT5G44380, AT5G44400, AT5G44565, AT5G44568, AT5G44574, AT5G44575, AT5G44580, AT5G44582, AT5G44585, AT5G44600, AT5G44660, AT5G44720, AT5G44730, AT5G44910, AT5G44920, AT5G44990, AT5G45000, AT5G45020, AT5G45060, AT5G45170, AT5G45210, AT5G45240, AT5G45290,
AT5G45460, AT5G45470, AT5G45475, AT5G45540, AT5G45640, AT5G45660, AT5G45720, AT5G45740, AT5G45745, AT5G45780, AT5G46070, AT5G46080, AT5G46130, AT5G46140, AT5G46310, AT5G46320, AT5G46325, AT5G46510, AT5G46520, AT5G46530, AT5G46580, AT5G46610, AT5G46650, AT5G46780, AT5G46871,
AT5G46874, AT5G46950, AT5G46960, AT5G47180, AT5G47190, AT5G47380, AT5G47390, AT5G47400, AT5G47480, AT5G47510, AT5G47600, AT5G47635, AT5G47700, AT5G47710, AT5G47730, AT5G47860, AT5G47970, AT5G48020, AT5G48130, AT5G48140, AT5G48420, AT5G48490, AT5G48540, AT5G48605, AT5G48640,
AT5G48650, AT5G48657, AT5G48660, AT5G48680, AT5G48730, AT5G48770, AT5G48780, AT5G48800, AT5G49000, AT5G49120, AT5G49420, AT5G49470, AT5G49555, AT5G49580, AT5G49680, AT5G49760, AT5G49945, AT5G49950, AT5G50070, AT5G50130, AT5G50220, AT5G50335, AT5G50740, AT5G51160, AT5G51180,
AT5G51270, AT5G51300, AT5G51340, AT5G51380, AT5G51400, AT5G51410, AT5G51470, AT5G51520, AT5G51590, AT5G51730, AT5G51790, AT5G51800, AT5G51910, AT5G52140, AT5G52270, AT5G52370, AT5G52390, AT5G52430, AT5G52750, AT5G52800, AT5G52810, AT5G52840, AT5G52850, AT5G52965, AT5G52970,
AT5G53030, AT5G53050, AT5G53070, AT5G53080, AT5G53110, AT5G53320, AT5G53330, AT5G53540, AT5G53570, AT5G53592, AT5G53710, AT5G53720, AT5G53740, AT5G53742, AT5G53910, AT5G54020, AT5G54062, AT5G54067, AT5G54100, AT5G54170, AT5G54365, AT5G54370, AT5G54460, AT5G54480, AT5G54620,
AT5G54720, AT5G54780, AT5G54790, AT5G54860, AT5G55055, AT5G55056, AT5G55060, AT5G55100, AT5G55131, AT5G55132, AT5G55320, AT5G55330, AT5G55350, AT5G55460, AT5G55550, AT5G55560, AT5G55600, AT5G55610, AT5G55830, AT5G55980, AT5G56075, AT5G56160, AT5G56200, AT5G56220, AT5G56350,
AT5G56452, AT5G56480, AT5G56560, AT5G56570, AT5G56610, AT5G56690, AT5G56800, AT5G56890, AT5G56940, AT5G56960, AT5G57000, AT5G57035, AT5G57040, AT5G57070, AT5G57230, AT5G57480, AT5G57500, AT5G57535, AT5G57720, AT5G57747, AT5G57750, AT5G57820, AT5G57910, AT5G57960, AT5G57970,
AT5G58090, AT5G58100, AT5G58330, AT5G58340, AT5G58540, AT5G58610, AT5G58620, AT5G58660, AT5G58720, AT5G58740, AT5G58750, AT5G58784, AT5G58787, AT5G58800, AT5G58920, AT5G58950, AT5G59060, AT5G59070, AT5G59170, AT5G59190, AT5G59260, AT5G59270, AT5G59330, AT5G59350, AT5G59410,
AT5G59450, AT5G59500, AT5G59600, AT5G59613, AT5G59616, AT5G59650, AT5G59680, AT5G59760, AT5G59770, AT5G59790, AT5G59930, AT5G59945, AT5G59960, AT5G59990, AT5G60000, AT5G60010, AT5G60022, AT5G60260, AT5G60270, AT5G60280, AT5G60310, AT5G60320, AT5G60390, AT5G60400, AT5G60530,
AT5G60570, AT5G60720, AT5G60750, AT5G61100, AT5G61120, AT5G61170, AT5G61260, AT5G61330, AT5G61370, AT5G61470, AT5G61550, AT5G61560, AT5G61660, AT5G61835, AT5G61970, AT5G61990, AT5G62130, AT5G62140, AT5G62260, AT5G62420, AT5G62440, AT5G62460, AT5G62580, AT5G62620, AT5G62710,
AT5G62770, AT5G62930, AT5G63020, AT5G63168, AT5G63170, AT5G63195, AT5G63200, AT5G63250, AT5G63260, AT5G63290, AT5G63300, AT5G63340, AT5G63490, AT5G63500, AT5G63680, AT5G63900, AT5G63930, AT5G64030, AT5G64120, AT5G64380, AT5G64395, AT5G64400, AT5G64420, AT5G64430, AT5G64540,
AT5G64541, AT5G64710, AT5G64830, AT5G64850, AT5G65130, AT5G65166, AT5G65180, AT5G65240, AT5G65260, AT5G65290, AT5G65440, AT5G65480, AT5G65490, AT5G65495, AT5G65615, AT5G65620, AT5G65660, AT5G65860, AT5G65950, AT5G65980, AT5G65990, AT5G66070, AT5G66330, AT5G66340, AT5G66390,
AT5G66480, AT5G66490, AT5G66670, AT5G66675, AT5G66790, AT5G66860, AT5G66910, AT5G66930, AT5G66985, AT5G67000, AT5G67010, AT5G67020, AT5G67150, AT5G67170, AT5G67340, AT5G67410, AT5G67411, AT5G67455, AT5G67630, AT5MAT, AtATG18a, ATATH8, ATAUX2-11, ATB' GAMMA, ATBET12,
ATBFRUCT1, ATCHX8, ATCRT1, ATE1, ATECP31, ATG2, ATG8G, ATGLR1.2, ATH13, ATHAL3B, ATHM2, AtIPCS2, ATK2, ATL15, ATL2, ATL3, ATL4H, ATL63, ATM1, ATMDAR2, ATMND1, ATMPK8, ATN1, ATPMEPCRC, ATR2,
ATSAC1B, ATSTE14B, ATSYTF, AUG1, AUG5, AZG1, B120, B73, BAK1, BAM4, BAM7, BAP2, BASS2, BBX15, BBX30, BBX32, BBX8, BCA6, BCAT-2, BCAT3, BEL1, BETAG4, BFN1, BG1, BGAL12,
BGAL16, BGLU27, BGLU31, BGLU32, BGLU36, BGLU45, BHLH32, bHLH34, BHLH92, BIA1, BIK1, BIN2, BIR1, BLH11, BLH5, BME3, BMY2, BOB1, BPC3, BPEp, BPS3, BRIZ1, BSK1, BSK10, BSK11,
BSK4, BSK7, BSK8, BSL1, BSU1, BXL1, BXL2, BXL3, bZIP2, BZIP24, bZIP43, BZIP49, BZIP60, bZIP70, bZIP75, CA2, CAD1, CAD6, CAD9, CAF1a, CAF1b, CAM2, CAM6, CAM9, Cand6,
CARA, CARB, CAX1, CAX11, CAX4, CAX5, CB5-C, CB5-E, CBL1, CBL6, CBL7, CBP60G, CBSX4, CBSX6, CCA1, CCB4, CCOAMT, CCP3, CCR1, CCR3, CCR4, CCS52A2, CCX4, CDC45, CDEF1,
CDF2, CDKB2;2, CDL1, CDPK6, CEF, CEN2, CEP1, CER3, CER7, CER9, CERK1, CES101, CESA5, CHI, CHIA, ChiC, CHX16, CHX2, CHX20, CHX3, CHX9, CHY1, CID10, CID5, CID6,
CINV1, CIP4, CIPK16, CIPK26, CIPK4, CIPK8, CK1, ckl12, ckl4, CKS, CKX2, CKX4, CLE1, CLE13, CLE17, CLE18, CLE41, CLE44, CLE6, CLH2, CLPP6, CLT1, CML37, CMPG2, CNBT1,
CNGC10, CNGC11, CNGC17, CNGC3, CNGC8, CNI1, CNX5, COBL5, COBL7, COBL8, COPT3, COPT6, COR27, COR413-PM2, COR47, COS1, COX17, CP1, CPC, CPFTSY, CPK22, CPK23, CPK27, CPK30, CPK31,
CPK32, CPK6, CPK7, CPK9, Cpn60alpha2, CPR5, CPT, cPT1, CR4, CRCK1, CRCK2, CRCK3, CRK10, CRK11, CRK13, CRK14, CRK15, CRK18, CRK19, CRK2, CRK20, CRK23, CRK24, CRK26, CRK27,
CRK28, CRK3, CRK31, CRK32, CRK34, CRK36, CRK37, CRK38, CRK41, CRK5, CRK6, CRK8, CRL2, CRR22, CS26, CSD1, CSD2, CSLA02, CSLA11, CSLA14, CSLB01, CSLB03, CSLD5, CSLD6, CSLG2,
CSN5A, CSN6B, CST, CT-BMY, CTEXP, CTF2A, CTF2B, CTR1, CUC3, CUL3, CW9, CWINV2, CXE12, CXE13, CXE16, CXE20, CXXS1, CYCA2;3, CYCB2;4, CYCD2;1, CYCD3;3, CYCD4;1, CYP702A3, CYP704A1, CYP705A2,
CYP705A22, CYP705A23, CYP705A33, CYP705A6, CYP706A1, CYP706A2, CYP706A6, CYP709B1, CYP710A3, CYP718, CYP71A21, CYP71A22, CYP71A26, CYP71B14, CYP71B2, CYP71B23, CYP71B24, CYP71B30P, CYP71B4, CYP71B7, CYP72A14, CYP72A8, CYP76C6, CYP76C7, CYP77A4,
CYP78A8, CYP79A3P, CYP81D3, CYP81D7, CYP81D8, CYP81K1, CYP82C2, CYP82C3, CYP82C4, CYP83A1, CYP83B1, CYP86A1, CYP86C3, CYP91A2, CYP96A13, CYP96A5, CYSA, CYSC1, CZF1, D6PKL1, DABB1, DAF1, DAR3, DAR4, DAR7,
DAW1, DCI1, DCL2, DCL3, DCP1, DCP5, DCP5-L, DD46, ddf2, DDI1, DEG12, DEL1, delta-ADR, DELTA-TIP, DFD, DFR, DGK2, DHAR3, DIC2, DIN9, DL1, DL1C, DL3, DLAH, DMP1,
DMT2, DOT4, DPB, DRB3, DRB5, DRD1, DREB19, DREB2C, DRIP1, DSS1(V), DUF4, DUF6, DUO1, DUR3, DWA3, DWF4, ECA2, ECHIA, ECT7, EDA16, EDA18, EDA21, EDA24, EDA3, EDA32,
EDA36, EDA39, EDA6, EDA8, EDE1, EDL2, EDL3, EDR2, EDS5, EER4, EFR, EIF2, EIF3G2, EIF4B1, eIF6A, eIFiso4G1, EIL1, EIN4, ELC, ELC-Like, ELF4-L1, ELF5A-3, ELO1, EM1, EMB1290,
emb1381, EMB1789, emb1967, emb1974, emb2170, EMB2296, EMB2421, emb2726, emb2738, emb2739, EMB2744, emb2746, EMB2766, EMB2768, EMB2769, EMB2777, EMB2816, EMB3011, EMB3105, EMB3123, EMB3147, EML1, ENGase85A, ENO1, ENODL10,
ENODL12, ENODL16, ENODL17, ENODL22, ENODL5, ENODL6, ENODL9, ENP, EP1, EP3, EPC1, EPF1, EPS1, ERD1, ERD10, ERD3, ERD5, ERF14, ERF15, ERF2, ERF53, ERF9, ERO1, ERO2, ERS,
ESP, ET2, ETG1, EXL6, EXLA3, EXO70A3, EXO70B1, EXO70B2, EXO70C2, EXO70E1, EXO70E2, EXO70F1, EXO70G1, EXO70H1, EXO70H2, EXO70H7, EXPA1, EXPA14, EXPA23, EXPA4, EXPA9, FAB1, FAB1D, FAH1, FAR4,
FAR8, FAS2, FBA8, FBW2, FC2, FCLY, FdC1, FDM1, FEY, FEZ, FH19, FH4, Fh5, FH8, FHY3, FIM5, FIP1, FKBP15-2, FKD1, FLK, FLN2, FLOT1, FLS1, FLS2, FMN/FHY,
FMO GS-OX5, FOA1, FQR1, FRA8, FRK1, FRL1, FRO3, FRS2, FRS4, FRU, FRUCT5, FUS3, FUT10, FUT5, FUT8, FVE, FYD, G-TMT, G18F, G6PD4, GA2OX4, GA2OX6, GA3OX1, GAD, GAD4,
GalAK, GALS3, GAMMA CAL1, GAMMA-H2AX, GAPC1, GASA1, GASA4, GATA13, GATA14, GATA16, GATA27, GATA3, GATL2, GAUT12, GAUT14, GAUT6, GAUT7, GB1, GBF1, GC1, GCD1, GCH, GCP4, GDPD5, GEA6,
GER1, GER2, GG1, GGPS1, GGPS4, GH3.3, GH9B10, GH9B11, GH9B16, GH9B17, GK-1, GLB1, GlcNAc1pUT2, GLIP3, GLIP4, GLIP5, GLP4, GLP5, GLP6, GLR1.3, GLR1.4, GLR2.2, GLR2.4, GLR2.5, GLR2.7,
GLR2.9, GLR3.3, GLX2-4, GMI1, GMII, GN, GOS11, GP ALPHA 1, GPAT1, GPAT3, GPCR, GPP1, GPX2, GRF11, GRF6, GRF7, GRF8, GRL, GRP19, GRP2, GRP23, GRP2B, GRP5, GRP9, GRXC1,
GS2, GSA1, GSA2, GSL12, GSO1, GSTF7, GSTL1, GSTT1, GSTU10, GSTU23, GSTU3, GSTU8, GSTZ1, GTR1, GulLO2, GulLO4, GUS2, GUT1, GUT15, GUT2, HA4, HA7, HA9, HAB2, HAC2,
HAC4, HAE, HAG2, HAM2, HAOX1, HAP13, HAT1, HAT14, HB-1, HB-2, HB-7, HB17, HB18, HB24, HB25, HB26, HB4, HB5, HBP1, HBP5, HCEF1, HDA15, HDG1, HDK, HEMA2,
HEME2, HEMG2, HIK, HIPL2, HIR2, HISN5B, HIT1, HLECRK, HMA5, HMGB4, HMT-1, HO3, HO4, HOL2, HPT1, HR3, HR4, HRB1, HRS1, HSF A4A, HSF4, HSFA9, HSI2, HSL1, HSP23.6-MITO,
Hsp70-2, Hsp70b, HSP70T-2, HTA11, HVA22C, HVA22G, HVA22J, HWI1, HXK2, I-2, IAA14, IAA7, IAGLU, ICK6, IDA, IDD1, IDL3, IDL4, IDN2, IGMT1, IGMT2, IGMT3, IGMT4, IIL1, IKU2,
ILL3, ILR2, IMPA-7, IMS1, INT1, INT4, INVH, IOS1, IP5PII, iPGAM2, IPK1, IPT5, IQD18, iqd21, IQD23, IQD24, IREG3, IRT1, IRX1, ISPD, IWS1, J20, J3, JAC1, JAL34,
JAZ1, KAT3, KCS15, KDR, KEA4, KEU, Kin3, KINESIN-12B, KIPK, KLCR2, KLCR3, KPL, KT1, KT2/3, KTI1, KU70, KUP6, LAC10, LAC12, LAC17, LACS1, LACS4, LAG13, LARP1a, LBD1,
LBD11, LBD20, LBD22, LBD26, LBD35, LBD8, LCR12, LCR21, LCR22, LCR23, LCR24, LCR25, LCR26, LCR27, LCR29, LCR36, LCR37, LCR38, LCR39, LCR40, LCR43, LCR46, LCR47, LCR48, LCR59,
LCR6, LCR60, LCR80, LCV2, LCV3, LD, LDOX, LEA14, LECRKA4.1, LECRKA4.2, LECRKA4.3, LEJ1, LETM2, LFY, LHT7, LINC2, LOG3, LOG4, LOG5, LOH1, LOH2, LOL2, LOV1, LOX3, LPA1,
LPP2, LPPepsilon1, LPPepsilon2, LQY1, LRB1, LRS1, LRX1, LSF1, LSH4, LSM3A, LTP6, LUH, LUL3, LUL4, LUT2, LYK5, LYM1, LYM2, MAF5, MAML-4, MAP1B, MAP2A, MAP65-1, MAP65-4, MAPKKK14,
MAPKKK18, MAPKKK5, MAPKKK9, MAPR3, MBF1B, MC2, MCA2, MCM2, MED10A, MEE3, MEE39, MEE40, MEE44, MEE47, MEF3, MEI1, MEK1, MEKK3, MES12, MES14, MES6, MES9, MET1, MGH3, MGP1,
MGT7, MGT9, MIF3, MIM, MIPS1, MIR156e, MIR158a, MIR159b, MIR166b, MIR166e, MIR166f, MIR168a, MIR168b, MIR169h, MIR319a, MIR391, MIR393a, MIR399a, MIR399f, MIR407, MIR414, MIR426, MIR777, MIR780, MIR825,
MIR827, MIR829, MIR835, MIR839, MIR842, MIR845a, MIR864, MIR870, MKK2, MKS1, ML2, ML3, MLO10, MLO12, MLO14, MLO15, MLO2, MLO6, MLO9, MLP328, MLP34, MMD1, mMDH1, MNS3, MO1,
MOB1-like, MORF4, MOS11, MOT1, MPK11, MPK15, MPK17, MPK2, MPK4, MPK5, MRPL11, MS5, MSL6, MSRB2, MSRB8, MSRB9, MT1B, MTHFR1, MTM2, MTP11, MTPA1, MTR4, MUB4, MUM2, MUM4,
MUR1, MUR3, MUR4, MVD1, MYA2, MYB1, MYB10, MYB104, MYB108, MYB119, MYB120, MYB15, MYB16, MYB19, MYB2, MYB23, MYB31, MYB36, MYB4, MYB41, MYB49, MYB50, MYB51, MYB58, MYB64,
MYB86, MYB87, MYB98, MYC4, NAC005, NAC016, NAC023, NAC032, NAC042, NAC044, NAC052, NAC062, NAC071, NAC077, NAC094, NACA5, NAD-ME1, NADP-ME2, NAI2, NAK, NANA, NAP1;4, NAPRT2, NAXT1, NCBP,
NCED4, NCS1, NDB1, NDF5, NdhU, NDL2, NDPK2, NDT1, NEK3, NEK5, Nek7, NET4B, NF-YB1, NF-YB2, NF-YC3, NGA1, NHO1, NIA2, NiaP, NIMIN-2, NIMIN-3, NIP1;2, NIP2;1, NIP3;1, NIP4;2,
nMAT1, NodGS, NP1, nPAP, NPC1, NPC3, NPL41, NPR3, NPR4, NPY5, NRAMP5, NRPB12, NRPB9A, NRPD1B, NRPD7, NRT1.1, NRT2.2, NRT2.3, NS1, NSL1, NSN1, NSP2, NTM1, NTMC2T4, NTMC2T6.1,
NTRA, NTRC, NTT, NTT1, NUDT10, NUDT4, NUDT5, NUDT6, NUDX25, NVL, NYE1, OASA1, OASA2, OASB, OASC, OBE1, OBE2, OCT6, OFP17, OFP2, OFP4, OFP8, OGG1, OLI2, OPCL1,
OPS, OPT1, OPT4, OPT6, OPT9, ORP1A, ORP3C, OSB3, OTP80, OTP87, OVA5, OWL1, P1R1, P4H2, P5CS2, PA200, PAA1, PAB2, PAE1, PAI2, PAKRP1, PANK1, PAO1, PAO3, PAP1,
PAP3, PAPS2, PARG2, PAT1, PBL1, PC-MYB1, PCAP1, PCS2, PDE149, PDE312, PDE334, PDE337, PDF2.1, PDF2.5, PDIL1-2, PDIL1-5, PDIL1-6, PDLP4, PDS3, PDV2, PDX2, PE11, pEARLI4, PEN2, PEN3,
PEPKR1, PEPR1, PER4, PERK10, PERK11, PERK8, PERK9, PES2, PEX11A, PEX11D, PEX19-1, PFA-DSP3, PFA-DSP5, PFK3, PGAZAT, PGGT-I, PGIP1, PGLP2, PGM, PGR5-LIKE A, PGSIP2, PGSIP7, PH1, PHB4, Phox3,
PHS1, PHT1;1, PHT1;2, PHT1;3, PHT1;9, PHT3;2, PHT4;3, PHT4;6, PI, PI-4KBETA1, PI4K GAMMA 4, PIP, PIP5K3, PIP5K9, PIRL1, PIRL2, PIRL6, PK1B, PLA-I{beta]2, PLC1, PLC5, PLC9, PLDBETA1, PLDGAMMA1, PLL1,
PLL2, PLL3, PLL5, PLR1, PLT2, PME1, PMP22, PMT6, PNP-A, PnsB4, PnsL4, Pnsl5, POLA2, Pol{lambda}, POP1, PP2-A3, PP2-A4, PP2-A5, PP2-A7, PP2-A8, PP2-B1, PP2-B13, PP2-B14, PP2-B5, PP2-B6,
PP2-B8, PP2A-2, PP2C5, PP2CG1, PP7, PPa4, PPC1, PPC2, PPD5, PPI2, PPR336, PPX2, PR-1-LIKE, PR1, PR4, PRA1.A3, PRA1.G2, PRD3, PRF4, PRK1, PROPEP1, PROPEP2, PROPEP3, PROT2, PRP1,
PRP4, PRP40A, PRR1, PRR2, PRS3, PRX52, PRXR1, PSAD-1, PSAD-2, PSBQ-2, PSBR, PSD1, PSD2, PSK1, PSK3, PSK5, PSK6, PSKR1, PSKR2, PSRP3/1, PSY1, PTAC12, PTAC15, PTAC18, PTEN1,
PTI1-4, PUB12, PUB13, PUB14, PUB17, PUB18, PUB22, PUB23, PUB24, PUB29, PUB39, PUB54, PUM13, PUM14, PUM23, PUM25, PUM6, PUP14, PUP18, PUP7, PUP8, PWP2, PXY, PYD2, QSOX1,
QWRF7, RAB1A, RAB8C, RABA1b, RABA1c, RABA1d, RABA1e, RABA4a, RABA5b, RABA5d, RABA6b, RABG3B, RABG3d, RABH1d, RAC6, RAD51, RAD9, RALFL18, RALFL21, RALFL22, RALFL27, RALFL29, RALFL30, RANBP1, RAP2.10,
RAP2.7, RAP2.9, RAPTOR2, RAV2, RAX2, RBL1, RBL6, RBOHD, RBP45B, RCD1, RCI3, RDH2, RDUF1, RDUF2, RECA1, RFI2, RFL1, RFO1, RGE1, RGF2, RGF7, RGLG2, RGP1, RGTB2, RGXT2,
RH8, RHA1A, RHA3A, RHD1, RHD3, RHF1A, RHM1, RHS12, RHS16, RHS19, RIN13, RIN2, RIN3, RIN4, RK1, RK2, RK3, RKD3, RKD4, RKF1, RKF3, RKP, RLK1, RLK4, RLP1,
RLP11, RLP13, RLP15, RLP16, RLP2, RLP20, RLP21, RLP22, RLP24, RLP27, RLP28, RLP30, RLP32, RLP33, RLP34, RLP35, RLP36, RLP38, RLP4, RLP40, RLP43, RLP46, RLP48, RLP5, RLP51,
RLP52, RLP53, RLP56, RLP6, RLP7, RLP9, RLT2, RMA2, RNR1, ROP9, ROPGEF1, ROPGEF11, ROPGEF4, ROPGEF5, ROT3, RPA, RPA70D, RPB5E, RPK1, RPL12-C, RPL24A, RPM1, RPN1A, RPN8A, RPS14,
rps15ab, RPS2, RPS5B, RPS6, RPT2a, RR10, RR23, RRA3, RRS1, RRTF1, RSH3, RSH4, RTFL11, RTFL12, RTL1, RTL2, RTNLB3, RUB1, S1P, SAC3B, SAC8, SAE1A, SAE2, SAG20, SAG21,
SAG24, SAL2, SAM1, SAP10, SAP5, SAR1, SAUL1, SAUR15, SAUR21, SBT3.5, SBT5.4, SC3, SCAR4, SCL1, SCL13, SCL14, SCL28, SCL3, SCN1, SCPL12, scpl14, SCPL15, scpl18, SCPL19, scpl26,
scpl33, SCPL49, scpl6, SCR, SCRL10, SCRL12, SCRL19, SCRL20, SCRL21, SD1-29, SD2-5, SDG2, SDG29, SDG37, SDH1-2, SDH2-3, SDH4, SDR3, SDR5, SEC, SEC14, SEC15B, SEC1B, SEC5B, SEF,
SERAT2;1, SERK5, SERPIN1, SETH2, SETH3, SFP1, SGT, SGT1A, SHA1, SHB1, SHH1, SHM6, SIB2, SIEL, SIP1A, SIZ1, SK 11, SK32, SK41, SKdZeta, sks10, sks11, sks12, sks14, sks3,
sks4, SKS6, sks8, sks9, SLAH3, SLD2, SLK1, SLK3, SLP1, SLP3, SLY2, smB, SMC6A, SmD3, SMG7, SNAP33, SNC1, SNL6, SNM1, SNOR37-2, SNRK2.5, SOBIR1, SOFL1, SOG1, SOL1,
SP1L3, SPD1, SPI, SPK1, SPL, SPL1, SPL12, SPP1, SPP2, SPPL5, SPT1, SPT42, SPX4, SRF5, SRF8, SRFR1, SRP3, SRS2, SRS5, SS3, SSI2, SSN2, ST4C, STN7, STO,
STOP1, STP7, STT3A, SUC5, SUC8, SUE4, SULTR1;2, SULTR3;2, SULTR3;5, SUMO5, SUR1, SUS1, SUVH4, SUVR1, SUVR2, SVL2, SWEET2, SWI3C, SWP, SYN4, SYP111, SYP112, SYP121, SYP123, SYP125,
SYP131, SYP23, SYP32, SYP52, SYP73, SYTD, SZF1, TAF14, TAF2, TAF4B, TAFII15, TAG1, TAP38, TAP46, TAS1A, TAS1C, TAT3, TBL15, TBL2, TBL21, TBL30, TBP1, TCP20, TEJ, TET13,
TET4, TFIIS, TFL1, TGA9, TGG3, TH1, THO7, THX, TI1, TI2, TIF3H1, TIM23-3, TLP9, TMKL1, TMM, TOC1, TOC34, TOE3, TOM22-V, TOP1BETA, TOP3A, TOR, TPP, TPPC, TPPI,
TPR10, TPR13, TPR7, TPS1, TPS12, TPS14, TPX2, TRFL10, TRI, TRM18, TRM25, TRM34, TRM5, TRN1, TRX2, TRY, TSD2, TT10, TT2, TTA1, TTL1, TTL3, TTL4, TTR1, TUB2,
TWD1, TYRDC, U2.2, U2.5, U2B'', UBA 2, UBA2A, UBC11, UBC16, UBC25, UBC30, UBC33, UBC6, UBP11, UBP16, UBP1A, UBP2, UBP20, UBP21, UBP24, UBP4, UBQ12, UCC2, UCC3, UF3GT,
UGT71C5, UGT71D1, UGT72B3, UGT72E1, UGT73B2, UGT73B5, UGT75B1, UGT76B1, UGT76C2, UGT78D2, UGT84A2, UGT85A2, UGT87A2, UGT88A1, UKL2, UMAMIT27, UPL1, UPL7, UPS1, UPS3, URE, USPL1, UVH3, UVI4, UVR8,
UXS3, UXS4, UXS5, VAD1, VAMP721, VAMP723, VAMP725, VCL1, VDAC3, VHA-E3, VIK, VIP5, VLN4, VMA10, VPS20.1, VPS26A, VPS45, VPS46.2, VSP1, VSP2, VSR5, VSR6, VTC5, WAKL10, WAKL2,
WAKL4, WAKL5, WAKL6, WAKL7, WAVE5, WAVH2, WIN2, WNK2, WNK3, WNK7, WOL, WOX14, WOX4, WOX8, WR3, WRKY11, WRKY15, WRKY17, WRKY19, WRKY22, WRKY28, WRKY29, WRKY30, WRKY31, WRKY32,
WRKY33, WRKY35, WRKY40, WRKY41, WRKY47, WRKY50, WRKY53, WRKY55, WRKY58, WRKY7, WRKY72, WRKY8, WRKY9, WRNEXO, WVD2, XBAT33, XBAT34, XIA, XIK, XLG2, XPO1B, XRCC4, XRI1, XT2, XTH12,
XYP2, YDA, YLMG1-1, YLS8, YSL2, YSL3, YSL7, ZAC, ZAR1, ZAT11, ZF14, ZF2, ZFHD1, ZFP7, ZIFL1, ZIGA4, ZIP1, ZIP10, ZIP11, ZIP2, ZIP5, ZPR1, ZWI

Family: WRKY
Product: WRKY DNA-binding protein 28
GEO sample: GSM1925703
